Organism: Xenopus tropicalis
Source: Gene Ontology annotations
Aspect: molecular function
Evidence codes: IBA biological aspect of ancestor

Genes annotated directly (1):
- ebp (EBP, cholestenol delta-isomerase): enables, IBA

GO term: C-8 sterol isomerase activity
Catalysis of the reaction: fecosterol = episterol.
Identifier: GO:0000247
Synonyms: delta-8-delta-7 sterol isomerase activity
Parent terms: is a intramolecular oxidoreductase activity, transposing C=C bonds
